GO term: aldehyde metabolic process
Species: Homo sapiens
Database: Gene Ontology annotations
Description: The chemical reactions and pathways involving aldehydes, any organic compound with the formula R-CH=O, as carried out by individual cells.
Identifier: GO:0006081
Synonyms: aldehyde metabolism; alkanal metabolic process; alkanal metabolism
Parent terms: is a metabolic process
Child terms with annotated genes: methylglyoxal metabolic process (6); glyceraldehyde-3-phosphate metabolic process (9); aldosterone metabolic process (4); retinal metabolic process (17); pyridoxal 5'-phosphate metabolic process (4); aldehyde biosynthetic process (10); aldehyde catabolic process (18); formaldehyde metabolic process (4); hexadecanal metabolic process (1); glyoxylate metabolic process (6); glyoxal metabolic process (1)
Aspect: biological process
Evidence codes: IBA biological aspect of ancestor; IDA direct assay; IEA electronic annotation; ISS sequence or structural similarity; NAS non-traceable author statement; TAS traceable author statement

Genes annotated directly (11):
- AKR7A2 (aldo-keto reductase family 7 member A2): involved in, TAS PMID:9576847; IEA
- ADH4 (alcohol dehydrogenase 4 (class II), pi polypeptide): involved in, IDA PMID:3466164
- ALDH1A1 (aldehyde dehydrogenase 1 family member A1): involved in, TAS PMID:1709013
- ALDH3A2 (aldehyde dehydrogenase 3 family member A2): involved in, NAS PMID:8528251; IDA PMID:9133646; IEA; IBA
- ALDH3B1 (aldehyde dehydrogenase 3 family member B1): involved in, IEA; IBA
- ALDH3A1 (aldehyde dehydrogenase 3 family member A1): involved in, IDA PMID:1737758; IEA; IBA
- ALDH9A1 (aldehyde dehydrogenase 9 family member A1): involved in, IDA PMID:30914451; IDA PMID:8645224
- AKR7L (aldo-keto reductase family 7 like (gene/pseudogene)): involved in, IEA
- AKR7A3 (aldo-keto reductase family 7 member A3): involved in, TAS PMID:10383892; IEA
- ALDH3B2 (aldehyde dehydrogenase 3 family member B2): involved in, IEA; IBA
- ALDH7A1 (aldehyde dehydrogenase 7 family member A1): involved in, ISS

Further genes annotated to more specific terms (52):
BCO1, GLO1, ALDH8A1, SLC25A10, TPI1, ALDH1A3, ALPL, PARK7, RPE, EDNRB, ABCA4, DHRS4L2, AKR1C1, CYP27C1, RDH13, PDXP, DHRS4L1, TALDO1, AGXT, HOGA1, GATD1, CYP1B1, CACNA1H, RPIA, DHRS4,
ALDH1B1, HYI, TKT, PNKD, PNPO, AKR1C3, RPE65, AKR1A1, RPEL1, SDR16C5, ALDH1A2, ALDH2, RDH11, ADH5, CYP11B1, ESD, CYP11B2, SHPK, MGAT4A, AGXT2, GRHPR, PDXK, KDM3A, RDH10, HAGH,
PCK1, BCO2
